GATA1 (Homo sapiens): relations recorded in MSigDB transcription factor motif sets

GATA1 controls expression of AAMDC; ABCA12; ABCF3; ABCG5; ABCG8; ABL1; ABRAXAS2; ACACA; ACKR1; ACLY; ACTN3; ACTR1A; ACVR1; ACVR2A; ADAMTS3; ADAMTSL1; ADCY6; ADCYAP1; ADD3; ADGRF5; ADGRG6; ADM; ADORA3; AEBP2; AIF1L.
GATA1 controls expression of AJUBA; AK9; AKR7L; AKT2; ALDH18A1; ALDH1A1; ALDOB; ALKBH3; ALMS1; ALPK2; ALX1; AMBN; AMFR; AMHR2; AMIGO2; AMMECR1; AMOT; AMPD1; ANGPT1; ANGPT2; ANGPTL6; ANK2; ANK3; ANKRD17; ANKS1B.
GATA1 controls expression of ANXA13; AP2M1; AP3S1; APBA1; APMAP; APOBEC2; APOO; APOOL; APTX; AQP2; AQP4; ARAP2; ARF6; ARHGAP15; ARHGAP26; ARHGEF10L; ARHGEF37; ARID3B; ARL4C; ARL5B; ARMC8; ARPC2; ARRDC1-AS1; ATG12; ATN1.
GATA1 controls expression of ATP13A4; ATP2A3; ATP2B2; ATXN1; ATXN7L2; AZIN1; B3GALT2; B4GALT2; B4GALT3; BAHD1; BCL2L1; BCL6; BCL9; BDNF; BIN1; BIRC8; BLCAP; BLVRB; BMP10; BMP4; BMP6; BMP7; BNC2; BPGM; BSN.
GATA1 controls expression of BTRC; C12orf42; C1orf21; C22orf31; C3AR1; C4orf50; C5orf46; C6orf62; CA1 [PMID 16407849]; CA9; CAB39; CACNA1F; CACNA2D3; CACNB2; CACNB3; CACNG2; CALD1; CALHM5; CALM2; CAPN1; CASK; CAST; CASZ1; CAVIN2; CBL.
GATA1 controls expression of CCDC140; CCDC60; CCDC80; CCL18; CCL27; CCM2; CCNE1; CCSER2; CD34; CD40; CDC27; CDC42EP2; CDC42EP3; CDH2; CDH7; CDH9; CDIN1; CDON; CEBPB; CELA3A; CELA3B; CELF4; CFAP161; CFAP65; CHCHD7.
GATA1 controls expression of CHD2; CHRM3; CHST6; CISH; CITED4; CLCN5; CLDN10; CLDN14; CLDN2; CLDN7; CLEC1B; CLEC4E; CLN5; CLOCK; CLRN3; CLTA; CLU; CLVS1; CMAS; CNMD; CNN1; CNOT3; CNTF; CNTLN; CNTN6.
GATA1 controls expression of COL17A1; COL4A3; COL4A4; COLQ; CPA1; CPEB4; CPLX2; CPNE1; CPOX; CPSF7; CPT1C; CREB3; CREB5; CREBL2; CREM; CRLF1; CRLS1; CRY2; CS; CSF2; CSF3; CSRNP3; CTCF; CTDSPL2; CTNNA3.
GATA1 controls expression of CTNND1; CTSE; CUL2; CUL9; CXCL13; CXCL5; CXCL6; CXCR5; CYB5R3; CYP11A1; CYTH3; DAB1; DALRD3; DCAF11; DCAF7; DCN; DCX; DDX17; DENND1B; DHX15; DIPK2A; DIPK2B; DIS3L; DIXDC1; DLG4.
GATA1 controls expression of DMD; DMTN; DNAH11; DNAJB4; DNASE1L3; DOCK11; DOCK8-AS1; DOK2; DOLPP1; DPYSL2; DRD3; DSG4; DSPP; DUSP6; DYRK1A; ECHDC2; ECT2; EDA; EDN1; EFHC2; EFNB1; EGFL7; EGFLAM; EGLN1; EGR2.
GATA1 controls expression of EHF; EIF4A1; ELAVL2; ELAVL4; ELF1; ELF5; EML4; EMX2; EN1; ENDOU; ENO2; ENOX1; ENPP2; EPB42; EPHB1; EPO; EPOR; EPX; ERBB3; ERG; ERG28; ESRRA; ESRRB; ESRRG; ETV1.
GATA1 controls expression of EVA1C; EYA1; EYA4; FABP2; FAM106A; FAM107B; FAM120C; FAM131A; FAM162A; FAM181B; FAM72A; FAM76A; FAM91A1; FBXL18; FBXL7; FBXO11; FBXW11; FCGBP; FERMT2; FEV; FEZ2; FEZF2; FGF13; FGF14; FHL2.
GATA1 controls expression of FHL3; FILIP1; FLI1; FLRT3; FMO1; FMO4; FOSL2; FOXA1; FOXO4; FOXP1; FOXP2; FOXP3; FRMD5; FSBP; FTH1; FURIN; FZD4; GABBR1; GABPB2; GABRA2; GABRA3; GADD45A; GADD45G; GARIN6; GATA4.
GATA1 controls expression of GATA6; GATM; GBX2; GDF3; GDPD1; GFI1B; GFRA3; GIP; GJB1; GLG1; GLI1; GLMN; GNB1; GNB1L; GNB3; GNB5; GNL3LP1; GP2; GPBP1; GPM6A; GPR155; GPX1; GPX5; GREB1; GREM1.
GATA1 controls expression of GRID2; GRIK3; GRIN2B; GRIN3A; GRK6; GRM1; GRM3; GSE1; GSK3B; GUCA2A; H1-0; H3-3A; HABP2; HAGHL; HAMP; HBEGF; HBZ; HCN1; HCRT; HDAC9; HEMGN; HEPH; HES1; HESX1; HEY1.
GATA1 controls expression of HHEX; HIC1; HINT1; HIPK1; HIRA; HIVEP3; HMBS; HNF1A; HNF4G; HNMT; HNRNPA2B1; HNRNPK; HNRNPL; HOXA1; HOXA10; HOXA11; HOXA13; HOXA3; HOXA7; HOXB1; HOXB4; HOXB5; HOXB6; HOXB7; HOXB8.
GATA1 controls expression of HOXB9; HOXC10; HOXC11; HOXC12; HOXC4; HOXC6; HOXD1; HOXD10; HOXD12; HPSE2; HR; HS3ST3B1; HS3ST4; HS3ST5; HS6ST3; HSPA14; HSPG2; HTR7; HYAL3; ICAM2; ICAM4; ID3; IFRD2; IGF1; IGF2.
GATA1 controls expression of IGF2-AS; IGFBP5; IKZF2; IKZF4; IL13; IL17B; IL17RE; IL1RAPL1; IL1RL1; IL21; IL22; IL3; IL34; IL4; IL5; IL6; IL7; ILRUN; IMMT; IMPG1; ING3; ING4; INHA; INHBE; INPP5K.
GATA1 controls expression of INTS5; IP6K2; IPCEF1; IRX5; ISL1; ITGA2B [PMID 7787779, 17311994, 18316480, 22777353]; ITGA5; ITGB3BP; ITSN2; JARID2; JOSD2; JPH1; JUN; KAT7; KCNB2; KCND1; KCNH5; KCNJ10; KCNJ13; KCNJ15; KCNK3; KCNN2; KCNS3; KCTD13; KCTD6.
GATA1 controls expression of KDM3A; KDM6A; KEL; KIF1B; KIF3B; KIF3C; KIRREL2; KLF1; KLF12; KLF14; KLF15; KLF2; KLF5; KLHDC3; KLHL34; KLHL4; KPNA4; KPNB1; KRIT1; KRT15; KRT2; KRT20; KRT71; KRT72; KRT73.
GATA1 controls expression of KTN1; LARP1; LBX1; LCAT; LCN15; LCOR; LEMD1; LGI1; LHFPL2; LHX1; LHX6; LHX9; LIFR; LIN28A; LINC00670; LINC01555; LINC02872; LINC03122; LIPG; LITAF; LIX1; LMO2; LMO3; LMO4; LMOD1.
GATA1 controls expression of LMTK2; LRGUK; LRIG3; LRP1; LRR1; LRRC4; LRRTM3; LSAMP; LTBP1; LUC7L3; LYL1; MAF; MAGED2; MAMDC4; MAML3; MAP2K5; MAP2K7; MAP3K3; MAP4K3; MAP4K4; MAP4K5; MAPRE3; MASP1; MATN1; MBD1.
GATA1 controls expression of MBNL1; MBNL2; MCTS1; MCU; MEA1; MECOM; MED26; MED27; MEF2C; MEIS2; MGAT4C; MINK1; MITF; MMEL1; MMP16; MMP23A; MMP23B; MOGAT2; MORC4; MOS; MRPL40; MS4A2; MSH2; MSI2; MST1.
GATA1 controls expression of MSX1; MSX2; MTA2; MTMR10; MTMR4; MXD1; MYBPC3; MYCT1; MYH6; MYO1C; MYOG; MYOT; MYRF; MYT1; NAA80; NAB2; NCDN; NDP; NDRG2; NDST2; NECTIN1; NECTIN2; NECTIN4; NEDD4; NELFB.
GATA1 controls expression of NEO1; NEUROD6; NEUROG3; NF2; NFE2; NFIA; NFIB; NFRKB; NFYC; NHLH2; NKX6-2; NOCT; NOL4L; NPL; NR2E1; NR2F2; NR3C1; NR5A1; NR5A2; NRAS; NREP; NRP2; NRXN3; NTF4; NTRK3.
GATA1 controls expression of NXPH4; OARD1; OAZ2; OBI1; OGA; OLIG3; ONECUT2; OTC; OTOP2; OTX2; OXCT1; P2RY10; P3H2; PALM; PALS1; PAN2; PAPPA; PAX2; PAX3; PCDH11X; PCDH11Y; PCDH7; PCDH8; PCDH9; PCK1.
GATA1 controls expression of PCOLCE; PCYT2; PDC; PDE3B; PDGFA; PDGFRA; PDHA2; PDLIM4; PDPN; PDZD2; PDZD7; PDZRN4; PELI2; PENK; PFKFB1; PGGT1B; PHEX; PHF12; PHF21A; PHOSPHO1; PHOX2A; PHOX2B; PI15; PIGV; PIK3R3.
GATA1 controls expression of PILRB; PIM1; PIP5K1B; PITX2; PKHD1L1; PKIA; PKLR; PLA2G1B; PLA2G2F; PLAC1; PLAG1; PLAGL1; PLAGL2; PLCB3; PLCXD2; PLEKHA1; PLEKHB1; PLEKHG6; PLK4; PLS1; PLXNB3; PLXNC1; PMS2P5; PNLIPRP1; PNLIPRP2.
GATA1 controls expression of PNOC; POFUT1; POLD4; POLR3D; PON3; POU2F1; POU2F3; POU3F1; POU3F4; POU4F1; POU4F2; PPARGC1A; PPCS; PPL; PPM1D; PPM1E; PPOX; PPP1R16A; PPP2R2A; PPP2R2B; PPP2R3A; PPT2; PRDM8; PRDX2; PRDX5.
GATA1 controls expression of PRELID1; PREX1; PRG2; PRKAA1; PRKAG1; PRKCI; PROX1; PRR18; PRR34; PRSS1; PRSS22; PRSS3; PSD4; PSMA1; PSMA6; PSMA8; PTCHD1; PTCHD4; PTF1A; PTGDR2; PTK7; PTMS; PTP4A3; PTPRG; PTPRR.
GATA1 controls expression of PUM2; PYGO2; R3HDM1; RAB10; RAB11A; RAB24; RAB3C; RAB6C; RABEP1; RABL6; RAI1; RALGPS2; RAP1B; RAPGEF6; RARB; RARG; RASAL2; RASGRP3; RASSF5; RBFOX2; RBM5; RBMS3; RBMX; RBPJ; RBPMS.
GATA1 controls expression of RCAN1; RCN2; REG4; RERE; RFX4; RGL2; RGN; RGS1; RGS13; RHAG; RHBDL3; RHCE; RHD; RHOBTB2; RIBC2; RIMS1; RIT2; RLIM; RMDN3; RMI1; RNF123; RNF144B; RNF185; RNF186; ROBO1.
GATA1 controls expression of RORA; RORB; ROS1; RPAP2; RPIA; RPL13A; RPS6KA3; RPS6KB1; RRAGA; RREB1; RSBN1L; RSF1; RSPO2; RTL10; RUNX1T1; RYBP; S100A10; S100PBP; S1PR2; SALL1; SAMD11; SATB1; SATB2; SCHIP1; SCMH1.
GATA1 controls expression of SCML4; SCN1A; SCUBE3; SDHAF2; SEC16B; SEMA4D; SEMA6A; SENP8; SERPINB6; SERTAD4; SETD2; SFRP1; SFRP5; SGIP1; SH2B3; SH3KBP1; SIK3; SIN3A; SIPA1; SIX1; SKAP1; SKIDA1; SKIL; SLAIN1; SLC10A7.
GATA1 controls expression of SLC14A1; SLC18A1; SLC24A5; SLC25A12; SLC25A14; SLC25A25; SLC26A7; SLC26A9; SLC27A3; SLC2A7; SLC34A3; SLC35A2; SLC36A2; SLC39A5; SLC39A8; SLC41A1; SLC46A1; SLC4A1; SLC4A3; SLC6A5; SLC8A3; SLC9A6; SLCO1C1; SLITRK2; SMAD3.
GATA1 controls expression of SMARCA5; SMC1B; SMOX; SNCA; SNTG1; SNW1; SNX17; SOBP; SOX10; SOX11; SOX12; SOX15; SOX2; SOX5; SP3; SP6; SP7; SPAG7; SPATA32; SPATS1; SPHKAP; SPINK4; SPMIP6; SPOP; SPRY4.
GATA1 controls expression of SPTBN4; SPTSSB; SREBF2; SREK1; SRF; SRGAP1; SRPK2; SRSF1; SRSF2; SRSF6; SSX2IP; STAC2; STAG2; STAG3L4; STC1; STC2; STON2; STX1B; STXBP2; SUFU; SULF1; SUPT16H; SUSD1; SUV39H1; SYN1.
GATA1 controls expression of SYNCRIP; SYNDIG1; SYNE1; SYNE2; SYNJ1; SYNPO; SYT14P1; SYT16; SYT7; SYTL2; TAB2; TACC1; TAFA1; TBX19; TBX4; TBX5; TCF21; TCF7L1; TDRD5; TEK; TF; TFAP2D; TFCP2; TFEC; TFR2.
GATA1 controls expression of TGFB2; TGIF2; TIAL1; TLE3; TLK1; TLN1; TLX1; TM4SF5; TMBIM1; TMEM132A; TMEM151A; TMEM161B; TMEM179; TMEM196; TMEM255A; TMEM47; TMEM86B; TMEM97; TMIGD3; TNFRSF19; TNFSF13B; TNK2; TNNC1; TNPO3; TNRC6A.
GATA1 controls expression of TNRC6C; TNXB; TOB1; TOB2; TOR1AIP1; TPH2; TPM1; TPM3; TRAF4; TRERF1; TRIM10; TRIM15; TRIM3; TRIML1; TRMT112; TRMT44; TRPS1; TSC22D3; TSHB; TSKU; TSPAN1; TSPAN12; TSPAN5; TSPEAR; TSSK1B.
GATA1 controls expression of TSSK3; TTBK2; TTN; TUBB2B; TWIST1; TYRO3; UBE2B; UBE2D2; UBE2F; UBE2H; UBE2U; UBE2W; UBE3A; UBL3; UBR5; UBXN10; UCN2; UNC45B; UPK1B; UROD; USH1G; USP15; USP47; VCPKMT; VDAC2.
GATA1 controls expression of VEZF1; VPS18; VSIG1; VSNL1; VSTM2A; WAC; WAPL; WDR53; WDR5B; WDR82; WDTC1; WFIKKN2; WNT11; WNT16; WNT2B; WNT5A; WNT6; WNT8B; WWP2; XCR1; XIRP1; XPO6; XPR1; XRCC6; YARS1.
GATA1 controls expression of YBX1; YPEL4; YWHAE; ZBTB10; ZBTB18; ZBTB20; ZBTB7A; ZBTB7B; ZDHHC1; ZDHHC2; ZDHHC22; ZEB1; ZEB2; ZFHX3; ZFPM1; ZFPM2; ZHX3; ZIC1; ZIC3; ZIC4; ZMAT4; ZMYM2; ZMYM4; ZMYND12; ZNF263.
GATA1 controls expression of ZNF326; ZNF385B; ZNF407; ZNF423; ZNF485; ZNF711; ZSCAN18; ZSWIM8.
GATA1 has its expression controlled by E2F1; E2F4; GATA6; KAT2B; KLF12; LMO2; MAZ; MYOD1; OR5I1; PAX2; PAX4; PITX2; RB1; REPIN1; SMAD1; TFAP4; TFCP2; TFDP1; TFDP2; ZEB1.